# flocculation: increased

Organism: Saccharomyces cerevisiae S288C
Source: Saccharomyces Genome Database phenotype annotations

Adhesion and aggregation of cells in liquid culture to produce clumps of cells.

Genes whose perturbation gives this phenotype (33):
- TLD1 (triglyceride-associated lipolysis regulator TLD1): overexpression, classical genetics, cells settle rapidly at the wall of the culture tube relative to wt PMID:34482605
- SSD1 (mRNA-binding translational repressor SSD1): null, homozygous diploid, clinical isolate strain PMID:12589024
- SFL1 (Sfl1p): null, classical genetics PMID:9811878; null, classical genetics PMID:2697640; unspecified, classical genetics PMID:2697640; 1 more
- OST1 (dolichyl-diphosphooligosaccharide--protein glycotransferase subunit OST1): conditional, classical genetics, YPD | permissive temperature (25°C) PMID:7860628
- FLO9 (flocculin FLO9): overexpression, classical genetics PMID:19087208; overexpression, classical genetics PMID:19420680
- MNN9 (mannosyltransferase complex subunit MNN9): unspecified, classical genetics PMID:2014241
- BDF1 (chromatin-binding protein BDF1): null, classical genetics PMID:7816623
- ECM33 (Ecm33p): null, homozygous diploid, Disruption of gene ECM33 in strain EC1118 resulted in aggregates, with small clusters of cells seemi PMID:34355770
- HDA1 (histone deacetylase HDA1): null, classical genetics, high-gravity fermentation PMID:20012864
- BRE2 (Bre2p): null, classical genetics PMID:11752412
- SWD3 (Swd3p): null, classical genetics PMID:11752412; null, classical genetics, high-gravity fermentation PMID:20012864
- CYC8 (transcription regulator CYC8): reduction of function, classical genetics, flocculation is calcium-dependent PMID:25304510; null, classical genetics, null mutant displays small, widely dispersed flocs in liquid media, while the tup1-Δ cyc8-Δ double m PMID:37566621; null, homozygous diploid, hyper-focculation; reduced by treatment with 30 - 50 μM cantharidin, a compound that affects GPI-anc PMID:38648231
- SPP1 (Spp1p): null, classical genetics PMID:11752412
- SDC1 (Sdc1p): null, classical genetics PMID:11752412
- FLO5 (flocculin FLO5): overexpression, classical genetics PMID:19087208; overexpression, classical genetics PMID:19420680
- TUP1 (chromatin-silencing transcriptional regulator TUP1): reduction of function, classical genetics, flocculation is calcium-dependent PMID:25304510; reduction of function, classical genetics, strong flocculation phenotype, that is more severe in a MAT alpha strain PMID:34849878; null, classical genetics, null mutant displays large flocs in liquid media, while the tup1-Δ cyc8-Δ double mutant displays an  PMID:37566621; 1 more
- GTS1 (Gts1p): overexpression, classical genetics PMID:16911513
- FLO1 (flocculin FLO1): overexpression, classical genetics PMID:11027318; overexpression, classical genetics PMID:19087208; overexpression, classical genetics, cells produce a polysaccharide extracellular matrix PMID:19207290; 2 more
- GCN5 (histone acetyltransferase GCN5): null, classical genetics, high-gravity fermentation PMID:20012864
- CAN1 (arginine permease CAN1): null, classical genetics, sedimentation rate in calcium ion-supplemented conditions is ~10 min compared to ~13 min in wt cells PMID:38903792
- SIN4 (Sin4p): unspecified, classical genetics, mid-log phase growth PMID:11139488
- FLO10 (Flo10p): overexpression, classical genetics PMID:11027318; overexpression, classical genetics PMID:19087208; overexpression, classical genetics PMID:19420680
- SSN2 (Ssn2p): unspecified, classical genetics, mid-log phase growth PMID:11139488
- VRG4 (GDP-mannose transporter): unspecified, classical genetics PMID:2014241
- MSS11 (Mss11p): overexpression, classical genetics, able to restore floc formation in S288C, which is unable to because of a naturally occurring point m PMID:22384390; overexpression, classical genetics PMID:22384390
- SET1 (histone methyltransferase SET1): null, classical genetics, increased flocullation relative to wild type cells PMID:9398665; null, classical genetics PMID:11752412
- SWD1 (COMPASS subunit protein SWD1): null, classical genetics PMID:11752412
- PMI40 (mannose-6-phosphate isomerase PMI40): conditional, classical genetics, permissive temperature (30°C), clumping and aggregation at both permissive and elevated temperatures; rescued by addition of 5 mM D PMID:2002003
- AMN1 (Amn1p): unspecified, classical genetics, increased cell aggregation when the wt allele is replaced one identified as a quantitative trait loc PMID:23284084
- MIG1 (transcription factor MIG1): overexpression, classical genetics PMID:8828236
- FLO11 (Flo11p): overexpression, classical genetics PMID:11027318; overexpression, classical genetics, cell clump size; 5-60 cells; percent of population affected; 55% in exponential phase PMID:17233763; overexpression, classical genetics, YP-GAL (2% galactose), ~2-fold increase in the cluster size of adherent flocs in liquid PMID:32665277; 1 more
- RVB2 (RuvB family ATP-dependent DNA helicase reptin): null, heterozygous diploid PMID:17302941
- SSN3 (cyclin-dependent serine/threonine protein kinase SSN3): unspecified, classical genetics, mid-log phase growth PMID:11139488

Further genes annotated to more specific terms (1):
HSP12

Child terms with annotated genes: flocculation: increased (Congo Red) (1)
